negative regulation of calcineurin-NFAT signaling cascade
Bos taurus, Gene Ontology annotations

Any process that stops, prevents, or reduces the frequency, rate or extent of the calcineurin-NFAT signaling cascade.

Identifier: GO:0070885
Synonyms: down regulation of calcineurin-NFAT signaling cascade; down-regulation of calcineurin-NFAT signaling cascade; downregulation of calcineurin-NFAT signaling cascade; negative regulation of calcineurin-NFAT signalling cascade
Parent terms: is a regulation of calcineurin-NFAT signaling cascade; is a negative regulation of calcineurin-mediated signaling
Regulates: negatively regulates calcineurin-NFAT signaling cascade
Aspect: biological process
Evidence codes: IBA biological aspect of ancestor; IEA electronic annotation; ISS sequence or structural similarity

Genes annotated directly (3):
- FHL2 (four and a half LIM domains 2): involved in, ISS; IBA
- RCAN1 (regulator of calcineurin 1): involved in, ISS; IEA
- CHP1 (calcineurin like EF-hand protein 1): involved in, ISS; IBA; IEA

Genes annotated directly: involved in, IEA (6):
- DYRK2 (dual specificity tyrosine phosphorylation regulated kinase 2)
- HOMER3 (homer scaffold protein 3)
- GSK3B (glycogen synthase kinase 3 beta)
- MYOZ2 (myozenin 2)
- ATP2B4 (ATPase plasma membrane Ca2+ transporting 4)
- ACTN3 (actinin alpha 3)
